Gene set: Bortezomib
Species: Homo sapiens
Database: Harmonizome dataset DrugBank Drug Targets
Link: http://www.drugbank.ca/drugs/DB00188
Set type: drug
Association: protein-drug associations by manual literature curation
Measurement: association by literature curation

Genes (14):
CYP1A1 CYP1A2 CYP2C19 CYP2C8 CYP2C9 CYP2D6 CYP3A4 PSMB1 PSMB2 PSMB5 PSMD1 PSMD2 PTGS1 SLC31A1
